Organism: Homo sapiens
Source: Enrichr library CellMarker 2024
Set type: marker genes of a cell type
Resource: http://bio-bigdata.hrbmu.edu.cn/CellMarker/

Genes (19):
SPP1, ITGAM, CD14, PLD3, CTSC, HLA-DPA1, CD68, APOE, PTPRC, CD163, FCGR3A, CD40, CD74, MERTK, FCGR1A, ITGAE, CTSD, GLUL, CD274

Gene set: Macrophage Intestine Human
